Organism: Danio rerio
Source: ZFIN single-gene phenotypes, by affected structure or process
Aspect: zebrafish anatomy

Genes whose perturbation gives this phenotype (1):
- stk25b (serine/threonine kinase 25b): (dilated) s843Tg + MO3-stk25b ZDB-PUB-120105-82

Phenotype: prosencephalic artery
After the primitive prosencephalic artery forms it becomes disconnected from the  cranial division of the internal carotid artery and instead it connects to the anterior mesencephalic central artery and the communicating vessels of the palatocerebral artery.
Identifier: ZFA:0005049
Synonyms: PrA
Parent terms: is a anatomical entity; is a artery
